# UDP-glucose:hexose-1-phosphate uridylyltransferase activity

Organism: Bos taurus
Source: Gene Ontology annotations
Aspect: molecular function
Evidence codes: IEA electronic annotation

Catalysis of the reaction: alpha-D-galactose 1-phosphate + UDP-D-glucose = alpha-D-glucose 1-phosphate + UDP-D-galactose.

Genes annotated directly (1):
- GALT (galactose-1-phosphate uridylyltransferase): enables, IEA

Identifier: GO:0008108
Parent terms: is a uridylyltransferase activity
